Organism: Homo sapiens
Source: Human Phenotype Ontology gene annotations

Genes with this phenotype in their diseases (7):
- CHST6 (carbohydrate sulfotransferase 6): Macular corneal dystrophy (ORPHA:98969, occasional)
- FDXR (ferredoxin reductase): multiple mitochondrial dysfunctions syndrome 9B (OMIM:620887, 1/1)
- GATAD2B (GATA zinc finger domain containing 2B): Severe intellectual disability-poor language-strabismus-grimacing face-long fingers syndrome (ORPHA:363686, frequent)
- GNPTAB (N-acetylglucosamine-1-phosphate transferase subunits alpha and beta): mucolipidosis type III, alpha/beta (OMIM:252600)
- PAN2 (poly(A) specific ribonuclease subunit PAN2): developmental delay with variable cardiac and renal congenital anomalies and dysmorphic facies (OMIM:621384, 1/5)
- RNU6ATAC (RNA, U6atac small nuclear): Mendez-Johnson immunoneurologic syndrome (OMIM:621585, 1/1)
- ROBO3 (roundabout guidance receptor 3): gaze palsy, familial horizontal, with progressive scoliosis 1 (OMIM:607313, 1/2)

Phenotype: Hyperopic astigmatism
A form of astigmatism in which one meridian is hyperopic while the one at a right angle to it has no refractive error.
Identifier: HP:0000484
Parent terms: is a Astigmatism
